Organism: Mus musculus
Source: singleCellBase
Tissue: Placentas

Markers, PMID 30402542 (4):
Cd14, Cd163, Cd68, Csf1r

Markers, PMID 33141023 (1):
- Mrc1 (mannose receptor, C type 1)

Cell type: Macrophages, Placentas
Papers: A single-cell survey of the Human first-trimester placenta and decidua | Single nuclei RNA-seq of Mouse placental labyrinth development
